Organism: Homo sapiens
Source: Harmonizome dataset DGIdb Drug Targets 2026
Set type: drug
Association: protein-drug associations by data aggregation and curation
Measurement: association by data aggregation

Genes (15):
- NR2E3 (nuclear receptor subfamily 2 group E member 3)
- CDK7 (cyclin dependent kinase 7)
- CDK9 (cyclin dependent kinase 9)
- CDK2 (cyclin dependent kinase 2)
- CDK5 (cyclin dependent kinase 5)
- CDK4 (cyclin dependent kinase 4)
- THPO (thrombopoietin)
- CDK1 (cyclin dependent kinase 1)
- MPHOSPH8 (M-phase phosphoprotein 8)
- MTOR (mechanistic target of rapamycin kinase)
- ATXN2 (ataxin 2)
- BAZ2B (bromodomain adjacent to zinc finger domain 2B)
- MAPT (microtubule associated protein tau)
- NFE2L2 (NFE2 like bZIP transcription factor 2)
- CYP3A4 (cytochrome P450 family 3 subfamily A member 4)

Gene set: SU9516
Link: https://dgidb.org/results?searchType=drug&searchTerms=SU9516
